# RLIM (ring finger protein, LIM domain interacting)

Organism: Homo sapiens
Source: RegNetwork

Targets (11):
LHX3, ESR1, LMO2, SIN3A, LDB1, LIMK1, LHX2, LHX1, LDB2, ISL1, PDLIM1
